unsaturated fatty acid metabolic process (GO:0033559)
Homo sapiens, miEAA, GO Annotations indirect mature

microRNAs (2):
- hsa-miR-185-5p
- hsa-miR-195-5p
